Transcription factor: ZNF777 (zinc finger protein 777)
Species: Homo sapiens
Database: ChEA3 tissue library, circulatory
Content: genes co-expressed with the factor in samples of this tissue

Co-expressed genes (300):
KLF16, ZNF598, ZC3H3, ZNF408, ARHGAP39, ZNF628, CCDC137, NOC4L, SGTA, UBE2J2, CLASRP, OGFR, SART1, KPTN, SUPT5H, STRN4, SIRT6, GET4, TMEM222, DOHH, C19orf47, CIZ1, PEX14, KTI12, TRMT61A,
GMEB2, ATXN7L2, VPS37C, ADPRS, ASCC2, MRPL4, TICAM1, ZNF296, RELA, PRCC, PISD, FAM86C1P, TMCO4, RHBDD2, ASB6, CRTC2, SLC66A1, KCTD13, SNAPC4, AOC2, XAB2, PPP6R1, DECR2, RBCK1, RNF126,
ZYX, PRR22, RBM42, GSK3A, EMC6, SLX9, ZNF837, PRICKLE3, TFE3, FAM110A, MCAT, NSMF, GRINA, ZNF316, ZNF335, RCE1, DHX37, ZNF319, PLEKHM2, EEFSEC, GFER, CLUH, TBC1D25, VPS4A, DNAJC11,
KCTD5, WDR45B, AP5Z1, MRPL38, ZNF787, MYBBP1A, SLC25A22, REXO4, VARS1, PPAN-P2RY11, ZDHHC18, RHBDD3, POLR2E, R3HDM4, ZNF696, NAPA, UCK1, SNX8, EHD1, TPRN, PES1, FBXO17, DDX28, ATP6V0C, POLDIP2,
AMH, BYSL, RAPGEFL1, AXIN1, TRIP10, AC068134.10, SCAF1, DNTTIP1, U2AF2, HGS, TAB1, TAF6, BSG, ZC3H18, CFAP410, GUCA1B, NDOR1, DNAJB12, MAP7D1, PELP1, SLC52A2, FRS3, MRPL12, OSGIN1, ESS2,
ARTN, RPUSD1, TMEM11, CCDC124, TRIM26, ZNF653, TWNK, PRKRIP1, DDN, CCDC86, SCAMP3, CNOT3, SPOUT1, YDJC, SURF6, ANO7L1, BORCS8-MEF2B, ZNF512B, MRPS2, CEP170B, SOX15, GNB2, UBQLN4, RNPS1, CACTIN,
KLC2, DOLPP1, DHX34, IRAK1, YRDC, HM13, CAPN15, PHC2, LRSAM1, CHERP, CSNK1D, TMEM86B, SLC25A28, SMYD5, RNF25, SLC4A2, SETD1A, C1QTNF12, CCDC9, ADRM1, FBRS, PSMF1, SF3B4, EPHA2, UBALD1,
GPR137, UNC93B1, INTS15, SCAMP4, C6orf136, CCDC22, CDC42EP1, ENTR1, GPATCH3, LRRC14, EMC9, DPH2, ZNF768, HOXB9, OTUD5, RRP9, SRM, APC2, ECE2, ZNF865, BCL2L1, ZFPM1, NOC2L, KATNB1, PSMD3,
TACO1, PFN1, NUDC, NLGN3, MUL1, NOB1, SF3B2, NCOR2, METAP1D, AIMP2, LRFN4, MED16, DDX54, TMEM201, HPX, SMARCB1, ARMC7, THAP4, DCAF15, MBD1, REM2, CLPTM1, CYREN, GNB1L, MRPL28,
NOP2, NRL, STX1A, NFKBIB, MAIP1, PDCD2L, GTF2F1, CDK11B, PPCDC, TMUB1, ATG4B, CNPPD1, GPN2, RP11-475I24.9, DDRGK1, SMPD4, ATAD3A, C1orf159, RNF31, GNG3, TXNDC11, ARHGDIA, POLRMT, RHOT2, SIRT7,
PTBP1, DDX51, FOSL1, PSCA, NR1D1, HIRA, COASY, FAM174C, GDF15, RRP1, SAP130, TRAF4, TRIP6, PPAN, AP3D1, REXO1, PUSL1, SRRM5, FARSA, MEN1, NSFL1C, OVGP1, STUB1, FBXL6, BOP1,
ARL8A, TENT5B, SHISA5, AMIGO3, MIIP, TRAP1, PYGO2, VAC14, MLST8, SPATA2L, SRC, BRMS1, LY6E, RAB5C, COL11A2, ARAF, LRWD1, SLC25A39, ZNF707, FDX2, EOLA2, SLC3A2, RELB, AKT1S1, C17orf100
